Organism: Homo sapiens
Source: Alliance of Genome Resources disease annotations
Evidence codes: IAGP association of genotype and phenotype

Associated genes (1):
- KANK2 (KN motif and ankyrin repeat domains 2): implicated, IAGP

Further genes annotated to more specific terms (1):
- DSP (desmoplakin)

Disease: palmoplantar keratoderma and woolly hair
A nonepidermolytic palmoplantar keratoderma characterized by striate palmoplantar keratoderma, sparse and woolly hair, leukonychia, and the absence of cardiomyopathy symptoms or findings on echocardiography and electrocardiogram that has material basis in homozygous mutation in the KANK2 gene on chromosome 19p13.2.
Identifier: DOID:0070554
Synonyms: keratoderma with woolly hair type IV; PPKWH; SFWHS; Skin Fragility-Woolly Hair Syndrome; woolly hair-palmoplantar keratoderma syndrome type 4
Parent terms: is a nonepidermolytic palmoplantar keratoderma; is a autosomal recessive disease; is a familial woolly hair syndrome
Child terms with annotated genes: Carvajal syndrome (1)
